ERF (ETS2 repressor factor)
Homo sapiens, TransmiR v3, ChIP-seq

Level 1: binding at a predicted promoter (86):
- hsa-mir-3145
- hsa-mir-6775
- hsa-mir-658
- hsa-mir-422a
- hsa-mir-5087
- hsa-mir-2467
- hsa-mir-4436b-1
- hsa-mir-940
- hsa-mir-6835
- hsa-mir-25
- hsa-mir-12136
- hsa-mir-2681
- hsa-mir-7161
- hsa-mir-6789
- hsa-mir-10392
- hsa-mir-486-1
- hsa-mir-93
- hsa-mir-4503
- hsa-mir-1538
- hsa-mir-6728
- hsa-mir-3925
- hsa-mir-6752
- hsa-mir-1302-3
- hsa-mir-4773-2
- hsa-mir-21
- hsa-mir-10396a
- hsa-mir-3180-4
- hsa-mir-6081
- hsa-mir-3183
- hsa-mir-1226
- hsa-mir-26a-1
- hsa-mir-23b
- hsa-mir-1296
- hsa-mir-5703
- hsa-mir-4796
- hsa-mir-4751
- hsa-mir-6859-2
- hsa-mir-5093
- hsa-mir-1234
- hsa-mir-564
- hsa-mir-7155
- hsa-mir-6724-3
- hsa-mir-153-1
- hsa-mir-5704
- hsa-mir-9986
- hsa-mir-1208
- hsa-mir-130b
- hsa-mir-6772
- hsa-mir-4440
- hsa-mir-8075
- hsa-mir-1302-10
- hsa-mir-335
- hsa-mir-4441
- hsa-mir-24-1
- hsa-mir-106b
- hsa-mir-4256
- hsa-mir-5693
- hsa-mir-27b
- hsa-mir-568
- hsa-mir-4716
- hsa-mir-3677
- hsa-mir-6787
- hsa-mir-5708
- hsa-mir-4638
- hsa-mir-582
- hsa-mir-3117
- hsa-mir-7-3
- hsa-mir-1301
- hsa-mir-4734
- hsa-mir-885
- hsa-mir-5004
- hsa-mir-1227
- hsa-mir-4726
- hsa-mir-3128
- hsa-mir-340
- hsa-mir-4793
- hsa-mir-12122
- hsa-mir-4705
- hsa-mir-197
- hsa-mir-3648-2
- hsa-mir-301b
- hsa-mir-3921
- hsa-mir-5705
- hsa-mir-626
- hsa-mir-1302-2
- hsa-mir-4522

Level 2: binding at a promoter supported by high-throughput data (125):
hsa-mir-1236, hsa-mir-1253, hsa-mir-1278, hsa-mir-1287, hsa-mir-1288, hsa-mir-1291, hsa-mir-1292, hsa-mir-1303, hsa-mir-1539, hsa-mir-1914, hsa-mir-2278, hsa-mir-2909, hsa-mir-30b, hsa-mir-30c-1, hsa-mir-30d, hsa-mir-30e, hsa-mir-3115, hsa-mir-3130-2, hsa-mir-3140, hsa-mir-3146, hsa-mir-3150a, hsa-mir-3163, hsa-mir-3179-1, hsa-mir-3179-4, hsa-mir-320a,
hsa-mir-3607, hsa-mir-3651, hsa-mir-3657, hsa-mir-3662, hsa-mir-3680-1, hsa-mir-4258, hsa-mir-4438, hsa-mir-4448, hsa-mir-4453, hsa-mir-4461, hsa-mir-4470, hsa-mir-4485, hsa-mir-4498, hsa-mir-4506, hsa-mir-4511, hsa-mir-4512, hsa-mir-4523, hsa-mir-4642, hsa-mir-4644, hsa-mir-4651, hsa-mir-4657, hsa-mir-4707, hsa-mir-4720, hsa-mir-4721, hsa-mir-4723,
hsa-mir-4727, hsa-mir-4730, hsa-mir-4744, hsa-mir-4765, hsa-mir-4774, hsa-mir-4779, hsa-mir-4782, hsa-mir-4786, hsa-mir-4804, hsa-mir-499a, hsa-mir-5000, hsa-mir-5001, hsa-mir-5009, hsa-mir-5089, hsa-mir-5091, hsa-mir-5094, hsa-mir-548ar, hsa-mir-548o-2, hsa-mir-558, hsa-mir-5697, hsa-mir-579, hsa-mir-586, hsa-mir-591, hsa-mir-6070, hsa-mir-612,
hsa-mir-6125, hsa-mir-630, hsa-mir-632, hsa-mir-636, hsa-mir-644a, hsa-mir-647, hsa-mir-6511b-2, hsa-mir-6512, hsa-mir-6514, hsa-mir-6516, hsa-mir-659, hsa-mir-664a, hsa-mir-6751, hsa-mir-6759, hsa-mir-6766, hsa-mir-6776, hsa-mir-6780a, hsa-mir-6781, hsa-mir-6802, hsa-mir-6803, hsa-mir-6804, hsa-mir-6809, hsa-mir-6812, hsa-mir-6816, hsa-mir-6832,
hsa-mir-6837, hsa-mir-6844, hsa-mir-6846, hsa-mir-6847, hsa-mir-6848, hsa-mir-6849, hsa-mir-6851, hsa-mir-6852, hsa-mir-6853, hsa-mir-6855, hsa-mir-6856, hsa-mir-6859-1, hsa-mir-6859-3, hsa-mir-6862-1, hsa-mir-6862-2, hsa-mir-6868, hsa-mir-6869, hsa-mir-6878, hsa-mir-6884, hsa-mir-7111, hsa-mir-762, hsa-mir-877, hsa-mir-933, hsa-mir-937, hsa-mir-939
